Transcription factor: PHF20 (PHD finger protein 20)
Species: Homo sapiens
Database: ChEA3 tissue library, skin
Content: genes co-expressed with the factor in samples of this tissue

Co-expressed genes (300):
BCAT1, PDHB, RIMKLA, DFFA, DYNLL1P5, PAFAH1B2, DDX10, CFL2, SLC25A21, NAE1, RP13-198D9.4, ZNF613, WWC2, SLC30A2, GLRA1, DHX33, RP1-241P17.4, ATCAY, PHAX, ACOXL, ZNF619, AXL, CLEC3A, HSCB, RP11-241I20.5,
SPATS2L, AAMDC, KPNA6, NYAP2, SMU1, CALU, MNAT1, PRDX3, RP11-196D18.2, PCDH11X, CAMK2D, AC013474.4, DDX47, POLN, NDUFA6, CAPZA1, FAM149B1P1, TIMM17A, RARS2, EIF4EP2, AP002381.2, PIGBOS1, TLCD3B, FAM114A1, TAF1L,
EIF2S1, ANKRD40, MIER1, PSMC1P1, ZNF486, OSGEP, USP28, STRN3, OPN1SW, PHACTR2, DYNLT1, CERKL, CWC15, SLC22A11, CTD-2547L16.3, ATP5F1C, HSPB9, NRIP3, LDHA, RP11-49K24.6, NF2, MAPK1IP1L, PNPO, NGDN, AC144530.1,
IYD, SSB, AC004692.5, CHURC1-FNTB, CPSF3, SEMA6B, CAP2, SMYD3, USP22, AL365202.1, RP11-344N17.11, TRMT2B, RP11-113D6.10, RNF34, SEC22A, MRPL50, KIAA1586, SARNP, CYP3A43, SAXO5, TOMM5, LSM12, DOCK5, ZFR2, TWSG1,
HARBI1, COPB2, BSND, UBE2V2, PSMB6, HNRNPA1P37, AK6, TMEM263, ZNF286A, MTND4P30, YIPF5, SEC14L4, PRSS40A, CDC123, RP11-176H8.1, FLJ42102, NPHS1, HECW1, PSMA2, PSG5, ARHGAP8, RP11-270M14.1, SLAMF6, RP11-665C16.9, RP5-1198O20.5,
THOC5, ZNF790, PSMB5, ACTG1P9, AQP6, APOC1P1, PGAM1P5, HERC4, CDV3, CR2, KRABD2, FTLP6, SLC12A3, ANXA2, THRAP3, SH3RF1, SMIM20, STX8, PSMB1, C17orf75, RP11-229P13.2, POLR3K, RP11-483G21.3, PLAAT3, ZNF620,
UBE2L3, C11orf58, SLIRP, KNOP1, PSMB3, EXOSC2, AC016712.1, POMP, ARL3, ARID5B, AKIP1, C6orf62, ELL2, IGHVII-30-43, RP11-648O15.1, CASP3, ARHGDIG, PSMA3, RP11-114G11.3, SLX4IP, FRMPD3, TMEM145, C14orf119, TADA2A, ARHGAP42P4,
ZNF544, DNAJB13, RP11-175P13.3, ACOT9, SKP1, ATP6V0D2, UGP2, DPH5, RP11-34P1.1, RP11-235E17.2, TXLNA, SNX22, AUNIP, CAGE1, CRCP, RP11-515E23.1, TPI1, EXOSC8, CRIPTO3, CISD1, SYNE4, SNRPB2, MAP7D3, BAG4, LDHB,
PCLAF, STMND1, DIS3L2P1, IFT25, FKBP3, ZNF385C, PSMA1, CHEK1, PSMA4, CHCHD3, AC012454.4, CAV1, DDAH1, TMEM33, METTL22, IAPP, MRPL57P7, MDH1, MMADHC, DDX27, SNRPGP11, TTC1, AL354828.2, MDS2, RP11-486A14.1,
RP13-580B18.1, DNAJC3, SRSF3, SIGLEC8, TCTN3, MAK16, CTTN, NT5DC3, PGM3, CH17-13I23.3, EMC4, PLA2G2C, SH3GL3, ZNF724, AC069257.6, SKIL, USP12PY, ZNF876P, UBE2Q2P2, NDUFAF2, UNGP1, NR1I3, AASS, GTPBP8, NGF,
ZNF221, UTP11, ASNSD1, PSME2P2, HAT1, PGA3, TAF1B, PFDN4, SNRPEP2, ELP4, TSC22D2, SH2D6, NAA15, AC005255.3, PCDHGA6, NOL8, VWCE, HMGN1P12, EIF3I, AC131263.1, AC111200.2, TUNAR, RPP30, SPCS2, SYP,
TAF9, SH3BGRL3, TMEM167A, AL049794.1, RP11-274E7.2, SLC36A3, MYL10, ATP1A4, RP11-722G7.1, HAUS1, AP006285.1, AP006285.2, MYPN, COPS6, ZRANB3, CRIM1, KCNJ11, MRPL22, TGIF2, SLC2A14, TMEM14B, SLC31A1, AMT, RPS6P20, ECI2
